Organism: Mus musculus
Source: Mouse Genome Informatics, Mammalian Phenotype annotations of single-gene genotypes

Genes whose perturbation gives this phenotype (2):
- Ednra (endothelin receptor type A): Ednra<tm1Ywa>/Ednra<tm1Ywa> PMID:9449664
- Gsc (goosecoid homeobox): Gsc<tm1Pgr>/Gsc<tm1Pgr> PMID:10512191; Gsc<tm1Bhr>/Gsc<tm1Bhr> PMID:7555726

Phenotype: absent tympanic membrane
absence of the thin, tense membrane forming the greater part of the lateral wall of the tympanic cavity and separating it from the external acoustic meatus; the tympanic membrane constitutes the boundary between the external and middle ear
Identifier: MP:0006019
Parent terms: is a abnormal tympanic membrane morphology
